Organism: Homo sapiens
Source: Harmonizome dataset HMDB Metabolites of Enzymes
Set type: metabolite
Association: protein-metabolite associations by manual literature curation
Measurement: association by literature curation

Genes (34):
PNLIPRP1 PLB1 APOB LIPC DGAT2 LIPF CPT1B LPL PNPLA4 CES1 CPT2 MOGAT3 LIPE APOA4 CD36 APOC3 DGAT1 PNLIPRP2 APOA5 P4HB CETP MOGAT1 CEL PNLIP PNPLA3
APOA1 CPT1A MOGAT2 LIPA APOE MTTP SLC27A1 LIPG MGLL

Gene set: TG(20:4(8Z,11Z,14Z,17Z)/22:5(4Z,7Z,10Z,13Z,16Z)/20:5(5Z,8Z,11Z,14Z,17Z))
Link: http://www.hmdb.ca/metabolites/HMDB55647
